Organism: Homo sapiens
Source: miEAA, NPInter mature

microRNAs (65):
- hsa-miR-129-2-3p
- hsa-miR-4282
- hsa-miR-548d-3p
- hsa-miR-658
- hsa-miR-501-3p
- hsa-miR-587
- hsa-miR-25-3p
- hsa-miR-4276
- hsa-miR-196a-3p
- hsa-miR-4255
- hsa-miR-4307
- hsa-miR-4302
- hsa-miR-30a-3p
- hsa-miR-524-3p
- hsa-miR-1323
- hsa-miR-199b-3p
- hsa-miR-196b-3p
- hsa-miR-204-5p
- hsa-miR-938
- hsa-miR-629-3p
- hsa-miR-4287
- hsa-miR-3158-3p
- hsa-miR-19b-1-5p
- hsa-miR-942-5p
- hsa-miR-27a-3p
- hsa-miR-335-3p
- hsa-miR-1226-3p
- hsa-miR-198
- hsa-miR-30d-3p
- hsa-miR-1283
- hsa-miR-583
- hsa-miR-520d-3p
- hsa-miR-493-3p
- hsa-miR-617
- hsa-miR-548o-3p
- hsa-miR-579-3p
- hsa-miR-513a-3p
- hsa-miR-337-3p
- hsa-miR-548e-3p
- hsa-miR-2052
- hsa-miR-653-5p
- hsa-miR-18a-3p
- hsa-miR-548f-3p
- hsa-miR-4279
- hsa-miR-4310
- hsa-miR-889-3p
- hsa-miR-19b-2-5p
- hsa-miR-19a-3p
- hsa-miR-455-3p
- hsa-miR-199a-3p
- hsa-miR-211-5p
- hsa-miR-654-3p
- hsa-miR-362-3p
- hsa-miR-1236-3p
- hsa-miR-548v
- hsa-miR-548a-3p
- hsa-miR-589-3p
- hsa-miR-1470
- hsa-miR-548u
- hsa-miR-642a-5p
- hsa-miR-30e-3p
- hsa-miR-500b-5p
- hsa-miR-744-3p
- hsa-miR-1279
- hsa-miR-2276-3p

microRNA set: HOXB7
